# D-xylose 1-dehydrogenase (NADP+) activity

Organism: Mus musculus
Source: Gene Ontology annotations
Aspect: molecular function
Evidence codes: IBA biological aspect of ancestor; IDA direct assay; IEA electronic annotation

Catalysis of the reaction: D-xylose + NADP+ = D-xylono-1,5-lactone + H+ + NADPH.

Genes annotated directly (1):
- Dhdh (dihydrodiol dehydrogenase): enables, IDA PMID:6753830; IEA; IBA

Identifier: GO:0047837
Parent terms: is a oxidoreductase activity, acting on the CH-OH group of donors, NAD or NADP as acceptor
